Organism: Macaca mulatta
Source: Gene Ontology annotations
Aspect: biological process
Evidence codes: IBA biological aspect of ancestor; IEA electronic annotation

Genes annotated directly (5):
- NBN (nibrin): involved in, IEA
- ACD (ACD shelterin complex subunit and telomerase recruitment factor): involved in, IEA
- DCLRE1B (DNA cross-link repair 1B): involved in, IEA
- TERF2 (telomeric repeat binding factor 2): involved in, IBA; IEA
- TERF2IP (TERF2 interacting protein): involved in, IBA; IEA

GO term: protection from non-homologous end joining at telomere
A process that prevents non-homologous end joining at telomere, thereby ensuring that telomeres do not fuse.
Identifier: GO:0031848
Synonyms: protection from NHEJ-mediated telomere fusion
Parent terms: is a telomere maintenance in response to DNA damage; part of telomere capping
